PMC7299312-pgen.1008601.s013.xlsx-Endo IV Down All treatments-Unnamed 3
Homo sapiens, Enrichr library Rummagene signatures

Study: PMC7299312
Set type: gene sets mined from supplementary tables of open-access papers
Resource: https://rummagene.com/

Labelled down (30):
NAV3 SERTAD4 IL6 LMO7 RGMB CENPK SLC14A1 EDNRA TYMS PTN NUAK1 ACKR4 CCL2 ATP2B1 FRY RGS5 TNFSF18 MEST TNFSF4 F2RL2 RASSF2 SLC20A1 DUSP6 HTR1D RGS4
LRRC17 UBE2C IGFBP5 KCNH1 CALB2
